Gene set: Signaling by PDGFRA extracellular domain mutants
Species: Homo sapiens
Database: Harmonizome dataset Reactome Pathways 2024
Link: https://reactome.org/PathwayBrowser/#/R-HSA-9673770
Set type: pathway
Association: protein-pathway associations from curated pathways
Measurement: association by literature curation

Genes (12):
- GRB2 (growth factor receptor bound protein 2)
- HRAS (HRas proto-oncogene, GTPase)
- KRAS (KRas proto-oncogene, GTPase)
- NRAS (NRAS proto-oncogene, GTPase)
- PDGFRA (platelet derived growth factor receptor alpha)
- PIK3CA (phosphatidylinositol-4,5-bisphosphate 3-kinase catalytic subunit alpha)
- PIK3CB (phosphatidylinositol-4,5-bisphosphate 3-kinase catalytic subunit beta)
- PIK3R1 (phosphoinositide-3-kinase regulatory subunit 1)
- PIK3R2 (phosphoinositide-3-kinase regulatory subunit 2)
- SOS1 (SOS Ras/Rac guanine nucleotide exchange factor 1)
- STAT1 (signal transducer and activator of transcription 1)
- STAT3 (signal transducer and activator of transcription 3)
